# Neurogard

Organism: Homo sapiens
Source: DSigDB
Evidence: Therapeutic Target Database

Inhibitor (4):
- ADORA3 (adenosine A3 receptor)
- GRIN2A (glutamate ionotropic receptor NMDA type subunit 2A)
- GRIN2B (glutamate ionotropic receptor NMDA type subunit 2B)
- GRIN1 (glutamate ionotropic receptor NMDA type subunit 1)
